GO term: regulation of translational fidelity
Species: Saccharomyces cerevisiae S288C
Database: Gene Ontology annotations
Description: Any process that modulates the ability of the translational apparatus to interpret the genetic code.
Identifier: GO:0006450
Synonyms: regulation of translational accuracy
Parent terms: is a regulation of biological quality
Child terms with annotated genes: positive regulation of translational fidelity (10); aminoacyl-tRNA metabolism involved in translational fidelity (11)
Aspect: biological process
Evidence codes: IBA biological aspect of ancestor; IDA direct assay; IEA electronic annotation; IGI genetic interaction; IMP mutant phenotype; ISA sequence alignment

Genes annotated directly (16):
- RPL31B (60S ribosomal protein eL31 RPL31B): involved in, IMP PMID:18829863
- SUA5 (threonylcarbamoyladenylate synthase): involved in, IMP PMID:19884342; IBA
- RPS23B (40S ribosomal protein uS12 RPS23B): involved in, IDA PMID:28257692; IGI with RPS2 PMID:8415737; IGI with RPS23A PMID:8415737; IMP PMID:8415737; 3 more
- SSB2 (Hsp70 family ATPase SSB2): involved in, IMP PMID:15456889; IEA
- BSC5 (Bsc5p): involved in, IMP PMID:38534408
- YNL040W (putative alanine--tRNA ligase): involved in, IBA
- RPL31A (60S ribosomal protein eL31 RPL31A): involved in, IMP PMID:18829863
- RDN25-1 (25S ribosomal RNA): involved in, IMP PMID:8608449
- RPS23A (40S ribosomal protein uS12 RPS23A): involved in, IGI with RPS9B PMID:7498767; IGI with RPS2 PMID:7498767; IMP PMID:7498767; IGI with RPS2 PMID:8415737; 5 more
- TPA1 (oxidative DNA demethylase): involved in, IMP PMID:24550462
- SSB1 (Hsp70 family ATPase SSB1): involved in, IMP PMID:15456889; IEA
- RPS5 (40S ribosomal protein uS7 RPS5): involved in, ISA PMID:17901157
- ZUO1 (zuotin): involved in, IDA PMID:15456889; IMP PMID:15456889; IEA
- SSZ1 (ribosome-associated complex protein SSZ1): involved in, IDA PMID:15456889; IMP PMID:15456889
- RDN25-2 (25S ribosomal RNA): involved in, IMP PMID:8608449
- SUI1 (translation initiation factor eIF1): involved in, IMP PMID:19751744

Complexes and other annotated entities (1):
- Ribosome-associated complex: involved in, IDA PMID:15456889

Further genes annotated to more specific terms (20):
ALA1 ARC1 CDC60 CTK1 CTK2 CTK3 DTD1 FRS2 GCD11 HPM1 ILS1 ISM1 NAM2 RKM5 RMT2 RPS2 RPS9B SFM1 VAS1 YHR020W
